Organism: Homo sapiens
Source: Harmonizome dataset Roadmap Epigenomics Histone Modification Site Profiles (part 2 of 2)
Set type: histone modification site profile
Association: gene-histone modification site profile associations by modification of histone near gene in cell or tissue
Measurement: histone DNA-binding by ChIP-seq

Genes, continued:
MOCS2, MOCS3, MOGAT1, MORC2-AS1, MORF4L2, MORN2, MOS, MOSPD1, MOXD1, MPC1, MPHOSPH10, MPI, MPND, MPP3, MPPE1, MPST, MPV17L2, MPZL2, MPZL3, MRE11, MRI1, MRM2, MRNIP, MROH8, MRPL1,
MRPL10, MRPL12, MRPL13, MRPL16, MRPL18, MRPL19, MRPL2, MRPL20, MRPL21, MRPL28, MRPL3, MRPL30, MRPL32, MRPL34, MRPL37, MRPL38, MRPL39, MRPL4, MRPL45, MRPL45P2, MRPL47, MRPL49, MRPL55, MRPL58, MRPL9,
MRPS10, MRPS12, MRPS14, MRPS16, MRPS17, MRPS18A, MRPS2, MRPS21, MRPS24, MRPS26, MRPS27, MRPS31, MRPS33, MRPS34, MRPS35, MRPS7, MRS2, MRTFB, MRTO4, MSH2, MSH3, MSL3B, MSRA, MSRB1, MST1,
MSTO1, MSTO2P, MSX2, MT1A, MT1DP, MT1F, MT1G, MT1L, MTA2, MTA3, MTAP, MTARC1, MTBP, MTCH2, MTCL2, MTCP1, MTERF1, MTERF4, MTFR1, MTFR1L, MTFR2, MTG2, MTHFD1, MTHFD2L, MTIF2,
MTMR1, MTMR11, MTMR7, MTMR8, MTMR9, MTNAP1, MTNR1A, MTNR1B, MTR, MTREX, MTRF1, MTRFR, MTRR, MTTP, MTUS1, MTX3, MUTYH, MVB12A, MVD, MVK, MX2, MXD3, MYBBP1A, MYBL1, MYCBPAP,
MYCL, MYD88, MYDGF, MYH14, MYH7B, MYL12A, MYL6B, MYLK, MYO1D, MYO5A, MYO5B, MYO6, MYOCD, MYOF, MYOM1, MYOM3, MZF1, MZT1, MZT2A, N4BP2, N4BP3, NAA38, NAA40, NAA60, NAAA,
NAB1, NABP1, NAIF1, NALF1, NANP, NANS, NAPRT, NARF, NARS2, NAT9, NBAS, NBPF1, NBR1, NBR2, NCAPD2, NCAPH2, NCBP2, NCK1, NCKAP5, NCOA7, NCOR1, NCSTN, NDC1, NDN, NDNF,
NDST3, NDST4, NDUFA10, NDUFA11, NDUFA12, NDUFA13, NDUFA2, NDUFA6, NDUFA7, NDUFA9, NDUFAF1, NDUFAF2, NDUFAF6, NDUFAF7, NDUFB1, NDUFB11, NDUFB5, NDUFB9, NDUFS3, NDUFS5, NDUFV3, NEBL, NECAB1, NECAB3, NECAP2,
NECTIN3, NEDD1, NEDD4, NEFM, NEGR1, NEIL2, NEIL3, NEK10, NEK2, NEK4, NEK5, NEK9, NELFB, NEMF, NEMP1, NEMP2, NENF, NETO1, NEU1, NEU3, NEURL1, NEURL2, NEURL3, NEURL4, NEUROD1,
NEUROG2, NEUROG3, NEXN, NFATC2, NFE2, NFKBID, NFRKB, NFS1, NFYA, NFYC, NGDN, NGF, NGLY1, NGRN, NHEJ1, NHLRC1, NHLRC2, NHP2, NHSL1-AS1, NHSL2, NHSL3, NIBAN2, NICN1, NICOL1, NID2,
NIF3L1, NIFK, NINL, NIPA2, NIPAL1, NIPBL, NIPSNAP1, NIPSNAP3B, NIT1, NIT2, NKAIN1, NKAIN2, NKAIN3, NKAPD1, NKD1, NKIRAS1, NKRF, NKX2-1, NKX2-2, NKX2-4, NKX3-1, NKX6-1, NKX6-2, NLE1, NLRP1,
NLRP14, NLRP3, NLRX1, NMBR, NMD3, NME1, NME1-NME2, NME5, NME6, NME7, NMI, NMNAT1, NMRK1, NMU, NMUR1, NOAZFP, NOC2L, NOC4L, NOCT, NOD1, NOL11, NOL3, NOL4L, NOL7, NOL8,
NOL9, NOLC1, NOM1, NOP10, NOP14, NOP16, NOP2, NOP9, NOTO, NOVA2, NOXA1, NPAS4, NPAT, NPB, NPBWR1, NPC2, NPFFR1, NPFFR2, NPHP1, NPM2, NPNT, NPPC, NPR2, NPRL3, NPY2R,
NPY5R, NQO1, NQO2, NR1H3, NR2C1, NR2C2, NR2C2AP, NR4A3, NRBP2, NRF1, NRG1, NRM, NRSN1, NSA2, NSD1, NSD2, NSDHL, NSMCE1, NSRP1, NSUN3, NSUN5, NT5C1A, NT5C3B, NT5DC2, NTAQ1,
NTF3, NTHL1, NTN1, NUB1, NUBP1, NUBPL, NUCB2, NUDCD2, NUDT1, NUDT12, NUDT13, NUDT15, NUDT16L2P, NUDT17, NUDT18, NUDT2, NUDT21, NUDT22, NUDT5, NUDT7, NUDT8, NUDT9, NUF2, NUFIP1, NUMA1,
NUMBL, NUP107, NUP133, NUP153, NUP155, NUP160, NUP205, NUP214, NUP43, NUP50, NUP54, NUP58, NUP85, NUP93, NUSAP1, NVL, NWD1, NWD2, NXF1, NXN, NXNL2, NXPH2, NXPH4, NXT1, NYNRIN,
OASL, OAZ3, OBI1, OBSL1, OCEL1, ODAD2, ODAD4, ODC1, ODF2, ODR4, OFD1, OGDH, OGDHL, OGFOD1, OGFOD3, OGG1, OIP5, OLA1, OLFML2B, OLIG2, OMA1, OMD, ONECUT1, OPA1, OPA3,
OPLAH, OPRK1, OR2L13, ORAI2, ORAI3, ORC1, ORC2, ORC3, ORC4, ORC6, ORMDL1, ORMDL2, OS9, OSBPL1A, OSBPL2, OSBPL3, OSCP1, OSGEPL1, OSM, OSMR, OSTC, OSTF1, OSTM1, OTUB2, OTUD4,
OTULIN, OXCT1, OXGR1, OXLD1, OXNAD1, OXSM, OXSR1, OXT, OXTR, P2RX6, P2RY2, P4HA3, PAAF1, PABPC1, PABPC1L, PABPC3, PACC1, PACRGL, PACS1, PACS2, PACSIN3, PAF1, PAFAH2, PAH, PAICS,
PAK1IP1, PAK2, PALB2, PALM2AKAP2, PALMD, PALS1, PALS2, PAN2, PAN3, PAN3-AS1, PANK3, PANX2, PAPOLB, PAQR5, PAQR9, PARD3, PARD3B, PARD6B, PARG, PARL, PARP14, PARP15, PARP2, PARP3, PARP4,
PARP9, PARPBP, PARS2, PARVA, PATJ, PATL1, PAX9, PAXIP1, PAXX, PBK, PBLD, PBRM1, PBX4, PCBD2, PCBP1, PCBP1-AS1, PCCB, PCDH8, PCDHA5, PCDHAC1, PCDHB5, PCDHB6, PCED1A, PCID2, PCIF1,
PCK2, PCLAF, PCMTD1, PCMTD2, PCNP, PCNT, PCNX2, PCOTH, PCSK1N, PCSK4, PCSK6, PCSK7, PCSK9, PCYOX1L, PCYT1A, PCYT1B, PDAP1, PDCD11, PDCD1LG2, PDCD2L, PDCD6, PDCL3, PDE1C, PDE4B, PDE4D,
PDGFA, PDHA1, PDHB, PDHX, PDIA4, PDIA6, PDIK1L, PDLIM2, PDLIM3, PDPK1, PDSS1, PDSS2, PDXDC2P-NPIPB14P, PDZD11, PDZD7, PDZD9, PDZRN3, PEAK1, PEAK3, PEAR1, PEBP4, PEG10, PEG3, PELI2, PELP1,
PEMT, PENK, PEPD, PER1, PERP, PEX1, PEX10, PEX11A, PEX11G, PEX12, PEX13, PEX26, PEX3, PEX39, PEX7, PFDN2, PFDN5, PFKL, PFKM, PFN4, PGAM5, PGAP3, PGAP4, PGAP6, PGBD2,
PGBD4, PGD, PGGHG, PGGT1B, PGLS, PGM1, PGM2, PGM2L1, PGM5, PGPEP1, PGS1, PHAF1, PHAX, PHB1, PHETA1, PHF10, PHF11, PHF13, PHF19, PHF24, PHF5A, PHF7, PHKA1, PHKA2, PHLDA3,
PHTF1, PHTF2, PI4K2B, PI4KA, PIAS2, PIAS3, PICK1, PIEZO1, PIGA, PIGB, PIGC, PIGF, PIGG, PIGH, PIGK, PIGM, PIGP, PIGU, PIGV, PIGW, PIGX, PIGY, PIGZ, PIH1D1, PIH1D2,
PIK3AP1, PIK3CG, PIK3R2, PIK3R5, PILRA, PILRB, PIMREG, PIN4, PIP5K1A, PISD, PITHD1, PITPNB, PITPNC1, PITRM1, PITX3, PKD1, PKHD1L1, PKMYT1, PKN1, PKN2, PKN3, PKNOX1, PLA2G4A, PLA2R1, PLAAT5,
PLAG1, PLAGL1, PLAT, PLAU, PLBD1, PLCB4, PLCD1, PLCD4, PLCE1, PLCG2, PLCXD1, PLD1, PLEK2, PLEKHA3, PLEKHA7, PLEKHA8, PLEKHF1, PLEKHG1, PLEKHH2, PLEKHJ1, PLEKHM1P1, PLEKHM2, PLGRKT, PLIN2, PLIN3,
PLIN5, PLK1, PLK4, PLOD3, PLPPR1, PLPPR3, PLPPR5, PLRG1, PLXNA3, PLXNC1, PM20D1, PMAIP1, PMEL, PMF1, PMF1-BGLAP, PMM1, PMM2, PMP2, PMPCA, PMPCB, PMS1, PMS2, PMS2P4, PMS2P5, PMVK,
PNMA1, PNO1, PNPLA3, PNPLA4, PNPO, PNPT1, PNRC2, POC1A, POC5, PODN, PODNL1, PODXL, POFUT2, POLA1, POLA2, POLD3, POLD4, POLDIP2, POLE4, POLG2, POLH, POLK, POLL, POLM, POLQ,
POLR1A, POLR1C, POLR1D, POLR1G, POLR1H, POLR2D, POLR2F, POLR2J3, POLR2J4, POLR2K, POLR2L, POLR3D, POLR3E, POLR3G, POLRMT, POM121, POM121C, POM121L2, POMP, POMT1, POMZP3, PON3, POP1, POP4, POP7,
POR, POU2AF3, POU2F1, POU2F2, POU3F1, POU3F2, POU4F2, PPARA, PPARG, PPARGC1A, PPAT, PPCDC, PPCS, PPDPF, PPFIBP2, PPHLN1, PPIB, PPIC, PPIEL, PPIF, PPIH, PPIL1, PPIL3, PPL, PPM1F,
PPM1G, PPM1J, PPM1M, PPME1, PPOX, PPP1R13L, PPP1R1C, PPP1R26, PPP1R36, PPP1R3D, PPP1R3G, PPP1R42, PPP1R7, PPP2R2B, PPP2R3A, PPP2R3B, PPP2R3C, PPP2R5C, PPP2R5E, PPP4R1, PPP4R1L, PPP4R3B, PPP6R2, PPTC7, PQBP1,
PRC1, PRCP, PRDM10, PRDM10-DT, PRDM16, PRDM2, PRDM5, PRDX4, PRELID1, PRELID2, PRELID3A, PREP, PRICKLE4, PRIM2, PRIMA1, PRKAA1, PRKAA2, PRKAB1, PRKAB2, PRKACB, PRKAG2, PRKAR1B, PRKCG, PRKCH, PRKCI,
PRKCQ, PRKCSH, PRKDC, PRKG1, PRKN, PRKRIP1, PRLHR, PRMT1, PRMT5, PRMT7, PRMT9, PROCA1, PROCR, PROK2, PRORP, PROS1, PROSER2, PROX1, PRPF3, PRPF31, PRPF38A, PRPF40B, PRPS1, PRPS2, PRR11,
PRR13, PRR29, PRR5-ARHGAP8, PRRG1, PRRG3, PRRG4, PRRT1, PRSS12, PRSS30P, PRSS35, PRUNE2, PRXL2A, PRXL2C, PSAT1, PSEN1, PSENEN, PSIP1, PSMA2, PSMA3-AS1, PSMA5, PSMA7, PSMB2, PSMB7, PSMC1, PSMC3IP,
PSMC4, PSMC5, PSMD10, PSMD11, PSMD13, PSMD14, PSMD2, PSMD3, PSMD4, PSMD5, PSMD7, PSMD9, PSME2, PSME3IP1, PSME4, PSMG1, PSMG3, PSPC1, PSPH, PSTPIP2, PTBP3, PTCD1, PTCD2, PTCD3, PTCH2,
PTCHD1, PTDSS1, PTDSS2, PTER, PTGDR, PTGES, PTGIS, PTGR1, PTGR2, PTGS2, PTH2R, PTK2, PTK7, PTMA, PTMS, PTOV1, PTPA, PTPDC1, PTPN2, PTPN23, PTPRJ, PTPRM, PTRH1, PTRH2, PTRHD1,
PUDP, PUM3, PURG, PUS10, PUS7L, PVALEF, PWAR5, PWP1, PWWP2A, PWWP2B, PXMP4, PXT1, PYCARD, PYCR1, PYGL, PYROXD1, PYROXD2, QARS, QNG1, QPCT, QPCTL, QRSL1, QSER1, QTGAL, QTRT2,
R3HCC1L, R3HDM4, RAB11FIP4, RAB1B, RAB20, RAB22A, RAB26, RAB27A, RAB27B, RAB28, RAB29, RAB2B, RAB35, RAB38, RAB3A, RAB3B, RAB3C, RAB3IL1, RAB4A, RAB5A, RAB5C, RAB5IF, RAB6C, RAB7A, RABEP2,
RABEPK, RABGAP1L, RABGEF1, RABL2A, RABL2B, RABL3, RAC2, RAC3, RACGAP1, RAD1, RAD18, RAD21, RAD21-AS1, RAD21L1, RAD50, RAD51, RAD51AP1, RAD51AP2, RAD52, RAD54B, RAD54L, RAD9A, RADX, RAE1, RAET1E,
RAET1G, RAET1K, RAI14, RALB, RALBP1, RALGAPA2, RALY, RAMAC, RAMP3, RANBP1, RANBP10, RANGAP1, RANGRF, RAP1GAP2, RAP1GDS1, RAP2A, RAP2C, RAPGEF1, RARS2, RASEF, RASGEF1B, RASGEF1C, RASGRP1, RASSF3, RASSF7,
RASSF8, RAVER1, RAX, RBBP7, RBBP8, RBFA, RBFOX2, RBIS, RBKS, RBM10, RBM11, RBM12B-AS1, RBM19, RBM20, RBM25, RBM27, RBM34, RBM41, RBM42, RBM43, RBM47, RBM48, RBM7, RBM8A, RBMS3,
RBMX2, RBP1, RBP4, RBP7, RBPMS2, RBSN, RCBTB1, RCC1L, RCE1, RCN2, RCOR1, RCOR3, RDH10, RDH13, RDM1, RECQL, RECQL5, REEP2, REEP4, REL, RELA, RELB, RELL1, RELL2, RELN,
RETREG1, RETREG2, RETSAT, REV3L, REXO4, RFC1, RFC2, RFC3, RFC4, RFC5, RFESD, RFK, RFLNA, RFNG, RFPL2, RFPL3, RFT1, RFWD3, RFX3, RFX5, RFX6, RGN, RGPD5, RGR, RGS10,
RGS11, RGS17, RGS2, RGS22, RGS5, RGS9BP, RHBDD1, RHBDL1, RHBDL2, RHBG, RHEBL1, RHOBTB1, RHOBTB2, RHOD, RIBC2, RIC1, RIC3, RIC8A, RICTOR, RIDA, RIMKLA, RIMS3, RIN1, RIOK1, RIOX2,
RIPK3, RIPPLY3, RIT2, RITA1, RLN1, RMC1, RMDN1, RMDN3, RMI2, RMND5A, RNASEH1, RND2, RNF135, RNF141, RNF152, RNF157, RNF169, RNF185, RNF20, RNF24, RNF25, RNF34, RNF6, RNFT2, RNLS,
RNMT, RNPEP, RNPEPL1, RNPS1, RNU11, RNU4ATAC, RNU6ATAC, RO60, ROBO3, ROCK1P1, ROMO1, ROPN1L, RP9, RPA1, RPA2, RPAP1, RPF2, RPGR, RPIA, RPL17, RPL17-C18orf32, RPL21, RPL21P28, RPL22L1, RPL23AP7,
RPL23AP82, RPL24, RPL26L1, RPL27, RPL32P3, RPL35A, RPL36A, RPL36A-HNRNPH2, RPL36AL, RPL39, RPL39L, RPL9, RPLP0, RPN2, RPP14, RPP25, RPP30, RPP38, RPP38-DT, RPP40, RPPH1, RPRD2, RPS12, RPS19BP1, RPS23,
RPS26, RPS27L, RPS28, RPS2P32, RPS5, RPS6KA3, RPS6KA4, RPS6KA6, RPS6KB1, RPS6KL1, RPS7, RPS8, RPSA, RPSA2, RPUSD1, RPUSD4, RRAGD, RRAS, RRM2B, RRN3P2, RRP15, RRP1B, RRP7A, RRP7BP, RRP9,
RSAD2, RSBN1L, RSL1D1, RSPH1, RSPH14, RSPH3, RSPH4A, RSPH6A, RSPRY1, RSU1, RTCA, RTF1, RTF2, RTKN2, RTL5, RTL8A, RTN4IP1, RTN4RL2, RTP1, RTRAF, RTTN, RUBCN, RUBCNL, RUFY4, RUMY2,
RUNDC1, RUNX1, RUSC2, RUSF1, RWDD2A, RWDD4, RXFP3, RXRA, RXYLT1, RYK, S100A1, S1PR2, SAAL1, SACK1B, SACK1G, SAE1, SALL1, SAMD1, SAMD10, SAMD12-AS1, SAMD15, SAMD4A, SAMD4B, SAMD5, SAMD8,
SAMD9, SAMD9L, SAMM50, SANBR, SAP30, SAP30BP, SAP30L, SAPCD2, SAR1A, SAR1B, SARM1, SARNP, SARS2, SART3, SASS6, SAV1, SAXO6, SAYSD1, SBDS, SBDSP1, SBSPON, SCAI, SCAMP1, SCAMP3, SCAMP4,
SCAP, SCCPDH, SCGB3A1, SCIN, SCLT1, SCLY, SCMH1, SCML1, SCML2, SCN1A, SCN4B, SCN5A, SCN9A, SCNM1, SCNN1B, SCNN1G, SCO1, SCP2, SCPEP1, SCRIB, SCRN1, SCRN3, SCRT1, SCTR, SCUBE2,
SCYL1, SCYL2, SCYL3, SDAD1, SDF2, SDF2L1, SDF4, SDHAF2, SDHAF4, SDHAP1, SDHAP2, SDHAP3, SDHB, SDK2, SDR16C5, SDSL, SEC14L5, SEC22A, SEC22C, SEC23A, SEC24B, SEC24C, SEC61A2, SEC62, SEC63,
SECTM1, SEH1L, SEL1L3, SELENOF, SELENOH, SELENOI, SELENOO, SELENOS, SELENOV, SELL, SEMA3E, SEMA4B, SEMA4F, SEMA5B, SEMA6D, SENP1, SENP2, SENP5, SENP7, SEPHS1, SEPSECS, SEPT5-GP1BB, SEPTIN10, SEPTIN2, SEPTIN7P2,
SEPTIN7P9, SEPTIN8, SERAC1, SERF2, SERGEF, SERHL, SERHL2, SERINC4, SERP2, SERPINB8, SERPINE2, SESN3, SETBP1, SETD3, SETD5, SETD6, SETD7, SETDB1, SF3A1, SF3B2, SF3B3, SF3B5, SF3B6, SFR1, SFRP5,
SFSWAP, SFXN2, SFXN3, SFXN4, SFXN5, SGCE, SGF29, SGO2, SGPL1, SGPP2, SGSH, SH2B1, SH2D4A, SH3BGR, SH3GL1, SH3KBP1, SH3RF3, SH3TC2, SHARPIN, SHC2, SHCBP1, SHISA2, SHISA3, SHISA5, SHISA7,
SHISAL2A, SHKBP1, SHMT1, SHOC2, SHOX, SHOX2, SHPK, SHQ1, SHROOM2, SIKE1, SIM2, SIRAL1, SIRT5, SIX2, SIX3, SIX5, SKA1, SKA2, SKIC8, SKP1, SLC10A3, SLC10A7, SLC12A2, SLC12A8, SLC12A9,
SLC13A5, SLC15A1, SLC15A3, SLC16A10, SLC16A12, SLC16A13, SLC16A6, SLC17A5, SLC18B1, SLC19A1, SLC19A2, SLC19A3, SLC20A1, SLC22A4, SLC22A8, SLC24A3, SLC25A1, SLC25A10, SLC25A12, SLC25A14, SLC25A15, SLC25A16, SLC25A19, SLC25A21, SLC25A23,
SLC25A27, SLC25A29, SLC25A35, SLC25A42, SLC25A43, SLC25A46, SLC25A5-AS1, SLC25A51, SLC25A53, SLC26A11, SLC26A2, SLC26A4, SLC26A5, SLC26A6, SLC26A8, SLC27A2, SLC27A4, SLC27A6, SLC29A2, SLC29A3, SLC2A12, SLC2A4, SLC2A4RG, SLC2A8, SLC30A3,
SLC30A9, SLC31A1, SLC35A1, SLC35A3, SLC35A4, SLC35A5, SLC35B1, SLC35B4, SLC35D4, SLC35E2A, SLC35F2, SLC35F4, SLC35G1, SLC35G2, SLC37A2, SLC38A10, SLC38A11, SLC38A12, SLC38A3, SLC38A6, SLC38A9, SLC39A1, SLC39A3, SLC39A9, SLC3A2,
SLC47A1, SLC4A11, SLC4A2, SLC4A4, SLC52A1, SLC52A2, SLC52A3, SLC5A6, SLC5A8, SLC66A3, SLC67A2, SLC6A2, SLC6A20, SLC71A1, SLC71A2, SLC71A3P, SLC75A1, SLC7A1, SLC7A10, SLC7A3, SLC7A6, SLC7A6OS, SLC8A1, SLC9A3-OT1, SLC9A6,
SLC9A7P1, SLC9B1, SLC9D1, SLCO2A1, SLEAR, SLF2, SLFN11, SLFN12, SLFN12L, SLFN13, SLFN5, SLIRP, SLIT1, SLIT2, SLMAP, SLTM, SLU7, SLX4, SMAD2, SMAGP, SMARCAL1, SMARCC2, SMARCD3, SMARCE1, SMC1A,
SMC1B, SMC2, SMC4, SMC5, SMC6, SMCHD1, SMCO4, SMG1, SMG6, SMG7, SMG7-AS1, SMG9, SMIM10, SMIM13, SMIM14, SMIM20, SMIM26, SMIM43, SMIM7, SMIM8, SMNDC1, SMO, SMOC1, SMPD1, SMPD2,
SMPD4, SMPDL3B, SMYD2, SMYD3, SMYD4, SMYD5, SNAI1, SNAI3, SNAPC1, SNCAIP, SNCB, SND1, SNHG1, SNHG10, SNHG4, SNHG7, SNHG9, SNORA10, SNORA13, SNORA14B, SNORA21, SNORA24, SNORA26, SNORA44, SNORA50C,
SNORA61, SNORA67, SNORA7B, SNORA84, SNORD105, SNORD12B, SNORD15A, SNORD25, SNORD26, SNORD45A, SNORD45C, SNORD46, SNORD50A, SNORD54, SNORD55, SNORD59A, SNORD61, SNORD64, SNORD65, SNORD68, SNRNP200, SNRNP27, SNRNP40, SNRPA, SNRPA1,
SNRPB2, SNRPD1, SNRPD2, SNRPD3, SNRPE, SNTA1, SNTG2, SNX1, SNX15, SNX17, SNX22, SNX24, SNX31, SNX32, SNX4, SNX7, SOAT1, SOD2, SOD3, SON, SORBS3, SORCS3, SOS2, SOWAHB, SOWAHC,
SOX11, SOX3, SOX5, SOX7, SOX8, SOX9, SP140L, SP2, SPACA9, SPAG1, SPAG17, SPAG5, SPAG5-AS1, SPAG6, SPAG7, SPAST, SPATA20, SPATA32, SPATA33, SPATA4, SPATA7, SPATC1L, SPATS1, SPC24, SPC25,
SPCS1, SPDL1, SPDYA, SPEF2, SPEG, SPEN, SPG11, SPG7, SPHK1, SPHKAP, SPICE1, SPIDR, SPIN2A, SPIN2B, SPINDOC, SPINK2, SPIRE1, SPIRE2, SPMIP4, SPMIP5, SPNS2, SPON2, SPPL2B, SPR, SPRING1,
SPRY3, SPRY4, SPRYD3, SPRYD4, SPRYD7, SPSB4, SPTB, SPTLC2, SPTSSA, SPTSSB, SPTY2D1, SQSTM1, SRBD1, SRCAP, SREBF2, SREK1IP1, SRFBP1, SRPK2, SRPRA, SRRM1, SRSF11, SRSF12, SRSF2, SRSF6, SRXN1,
SS18L1, SSBP1, SSBP4, SSH3, SSR1, SSR2, SSR4, SSRP1, SSU72, ST20, ST20-MTHFS, ST3GAL3, ST3GAL5, ST6GALNAC4, ST7-AS1, ST7-OT4, ST7L, ST8SIA2, STAC, STAG3L2, STAG3L4, STAR, STARD13, STARD5, STAT2,
STAT3, STAT6, STAU2, STBD1, STEAP1, STEAP3, STEAP4, STIL, STK11IP, STK17A, STK17B, STK25, STK26, STK32A, STK32B, STK33, STK40, STON1, STPG2, STRA13, STRADA, STRADB, STRIP1, STRIP2, STRN,
STT3A, STT3B, STX11, STX16, STX16-NPEPL1, STX17, STX18, STX19, STX1B, STX2, STX4, STX8, STXBP2, STXBP3, STXBP6, STYX, STYXL1, SUCLA2, SUCLG2, SUGP1, SUGT1P1, SULT1C4, SUMF1, SUMF2, SUMO1,
SUMO2, SUN2, SUOX, SUPT16H, SUPT20H, SUPT3H, SUPT4H1, SUPT6H, SUPV3L1, SURF1, SURF2, SUV39H2, SUZ12, SV2C, SVBP, SVEP1, SVIL, SWAP70, SWI5, SWSAP1, SWT1, SYBU, SYCE2, SYCP2L, SYDE2,
SYF2, SYK, SYMPK, SYNC, SYNDIG1L, SYNGR2, SYNJ1, SYNJ2, SYNRG, SYPL2, SYT11, SYT15, SYT2, SYT6, SYVN1, TAB3, TACO1, TACR1, TACR3, TADA3, TAF13, TAF15, TAF1A, TAF1B, TAF2,
TAF3, TAF4B, TAF6, TAF6L, TAF9, TAF9B, TAFAZZIN, TAMM41, TANGO6, TAPBPL, TARS1, TARS2, TARS3, TASOR2, TASP1, TATDN1, TBC1D1, TBC1D14, TBC1D16, TBC1D17, TBC1D19, TBC1D22A, TBC1D23, TBC1D25, TBC1D32,
TBC1D7, TBC1D8, TBC1D8B, TBC1D9B, TBCB, TBCC, TBCD, TBCE, TBCEL, TBCK, TBK1, TBKBP1, TBL1Y, TBL2, TBL3, TBX20, TBX21, TBX6, TBXA2R, TCAIM, TCEAL2, TCEAL3, TCEAL4, TCEAL6, TCEAL8,
TCEAL9, TCEANC, TCERG1L, TCF24, TCF25, TCF3, TCF7, TCF7L1, TCOF1, TCP1, TCTN1, TCTN2, TCTN3, TDG, TDP1, TDP2, TDRKH, TEAD2, TEAD4, TECPR1, TECPR2, TEKT1, TEKT2, TEKT3, TEKT4P2,
TEKTL1, TENT4A, TENT5B, TENT5C, TERF1, TERF2, TESK1, TEX22, TEX264, TEX9, TFAM, TFAP2C, TFAP2E, TFB1M, TFB2M, TFCP2L1, TFG, TFIP11, TFPI, TFPI2, TGFB1I1, TGFBI, TGIF1, TGS1, THADA,
THAP10, THAP12, THAP2, THAP4, THAP5, THAP7, THAP7-AS1, THAP8, THBD, THG1L, THNSL1, THNSL2, THOC1, THOC3, THOC7, THRAP3, THSD1P1, THUMPD2, THUMPD3, TICRR, TIGD1, TIGD3, TIGD5, TIGD6, TIGD7,
TIMCC, TIMELESS, TIMM10, TIMM23, TIMM29, TIMM44, TIPIN, TIPRL, TLCD1, TLCD3A, TLCD3B, TLE2, TLE6, TLK2, TLR2, TLR3, TLR5, TLR6, TLX1NB, TM2D1, TM6SF2, TM9SF1, TMA16, TMBIM4, TMC5,
TMC7, TMCO1, TMCO4, TMED1, TMED2, TMED3, TMED4, TMED8, TMEM100, TMEM101, TMEM106A, TMEM106B, TMEM106C, TMEM117, TMEM120A, TMEM120B, TMEM127, TMEM128, TMEM134, TMEM138, TMEM141, TMEM143, TMEM147, TMEM150C, TMEM154,
TMEM160, TMEM161A, TMEM167A, TMEM167B, TMEM168, TMEM171, TMEM175, TMEM176A, TMEM177, TMEM181, TMEM183A, TMEM183BP, TMEM185A, TMEM186, TMEM192, TMEM196, TMEM198, TMEM200B, TMEM203, TMEM209, TMEM214, TMEM215, TMEM216, TMEM219, TMEM220,
TMEM222, TMEM232, TMEM234, TMEM237, TMEM242, TMEM244, TMEM25, TMEM250, TMEM258, TMEM26, TMEM266, TMEM267, TMEM272, TMEM273, TMEM33, TMEM35B, TMEM37, TMEM38B, TMEM39A, TMEM43, TMEM45A, TMEM50B, TMEM52, TMEM54, TMEM60,
TMEM61, TMEM67, TMEM68, TMEM71, TMEM87A, TMEM87B, TMEM97, TMEM98, TMOD2, TMOD4, TMPO, TMPPE, TMSB15A, TMSB15B, TMTC2, TMTC4, TMX2, TMX2-CTNND1, TMX4, TNFAIP1, TNFAIP8, TNFRSF14, TNFSF10, TNFSF9, TNIP2,
TNK1, TNKS2, TNPO1, TNRC6B, TNS3, TOB2P1, TOM1L1, TOM1L2, TOMM20L, TOMM40, TOMM5, TOMM70, TONSL, TOP1MT, TOP2A, TOP6BL, TOPBP1, TOR4A, TOX4, TP53, TP53INP1, TPD52L1, TPD52L2, TPGS2, TPK1,
TPMT, TPPP, TPR, TPRKB, TPTE2P1, TPTEP1, TPX2, TRABD, TRABD2A, TRAF2, TRAF6, TRAIP, TRAK1, TRAK2, TRAM1L1, TRANK1, TRAP1, TRAPPC10, TRAPPC11, TRAPPC13, TRAPPC2, TRAPPC2B, TRAPPC4, TRAPPC6A, TRAPPC6B,
TRAPPC8, TRHDE, TRIAP1, TRIM14, TRIM17, TRIM2, TRIM21, TRIM23, TRIM38, TRIM45, TRIM56, TRIM58, TRIM59, TRIM6-TRIM34, TRIM61, TRIM67, TRIM68, TRIM71, TRIP4, TRIP6, TRIQK, TRMO, TRMT10A, TRMT10B, TRMT10C,
TRMT13, TRMT1L, TRMT2A, TRMT2B, TRMT5, TRMT6, TRNAU1AP, TRNT1, TROAP, TRPA1, TRPC3, TRPC4, TRPM7, TRPT1, TSACC, TSC1, TSC2, TSC22D3, TSEN15, TSEN2, TSEN34, TSFM, TSG101, TSGA10, TSHR,
TSLIG2, TSLIG3A, TSLIG3C, TSLP, TSNARE1, TSNAX, TSNAX-DISC1, TSPAN11, TSPAN12, TSPAN14, TSPAN15, TSPAN19, TSPAN2, TSPAN33, TSPAN4, TSPAN6, TSPAN8, TSPAN9, TSPYL3, TSR3, TSSK3, TSSK6, TST, TSTD2, TTBK2,
TTC12, TTC13, TTC14, TTC16, TTC22, TTC23L, TTC27, TTC28, TTC28-AS1, TTC29, TTC3, TTC4, TTC7B, TTC8, TTF1, TTF2, TTI2, TTK, TTLL1, TTLL12, TTLL13, TTLL3, TTLL4, TTLL5, TTLL6,
TTPAL, TUB, TUBA1B, TUBA1C, TUBB2A, TUBB6, TUBBP5, TUBD1, TUBE1, TUBGCP3, TUBGCP4, TUBGCP5, TUFM, TULP3, TUT1, TUT4, TVP23B, TVP23C, TVP23C-CDRT4, TWF1, TWIST2, TWNK, TWSG1, TXLNB, TXLNG,
TXLNGY, TXN, TXN2, TXNDC12, TXNDC16, TXNDC5, TXNDC9, TXNRD3, TYK2, TYMSOS, TYROBP, TYW3, TYW5, UACA, UAP1, UBA1, UBA52, UBA6, UBAC2-AS1, UBAP1, UBAP2L, UBE2C, UBE2D3, UBE2D4, UBE2G2,
UBE2M, UBE2Q2, UBE2Q2P1, UBE2S, UBE2V2, UBE2W, UBE3B, UBE4A, UBL5, UBL7, UBLCP1, UBN1, UBN2, UBQLN4, UBR4, UBR7, UBTD2, UBXN10, UBXN2A, UBXN7, UBXN8, UCHL3, UCHL5, UCP1, UEVLD,
UFD1, UFL1, UFM1, UGDH, UGGT1, UGGT2, UGT3A2, UHRF2, ULBP1, ULBP3, UNC50, UNK, UNQ6494, UPF3B, UPK3A, UPP1, UQCC3, UQCC5, UQCR10, UQCR11, UQCRB, UQCRC1, UQCRC2, UQCRFS1, UQCRH,
UQCRQ, URB1, URB1-DT, URGCP, UROD, UROS, USB1, USE1, USF1, USF3, USO1, USP1, USP10, USP13, USP15, USP16, USP18, USP2, USP20, USP27X, USP3, USP30, USP32, USP34, USP4,
USP42, USP46, USP49, USP51, USP54, USP8, USP9X, USPL1, UTP15, UTP18, UTP20, UTP3, UTP4, UTP6, UTS2B, UXT, VAMP1, VANGL1, VANGL2, VAV2, VAX2, VCF1, VCF2, VCPKMT, VDAC2,
VDR, VEGFB, VEZT, VGLL2, VGLL3, VIPR2, VIRMA, VKORC1L1, VMA12, VMA21, VMA22, VMAC, VMP1, VPS11, VPS13B, VPS16, VPS18, VPS25, VPS26A, VPS26C, VPS28, VPS33A, VPS33B, VPS35, VPS35L,
VPS37A, VPS37C, VPS37D, VPS41, VPS45, VPS4A, VPS4B, VPS50, VPS54, VRK1, VRK2, VRK3, VSIG10, VSTM4, VSTM5, VTA1, VTI1A, VTRNA1-1, VTRNA2-1, VWA2, VWA3B, VWA8, VWDE, WAC, WAPL,
WARS1, WARS2, WASF2, WASH2P, WASHC2A, WASHC3, WASHC4, WBP11, WBP2, WBP2NL, WDFY1, WDFY3, WDFY3-AS2, WDR12, WDR17, WDR18, WDR19, WDR20, WDR25, WDR3, WDR31, WDR33, WDR35, WDR37, WDR38,
WDR4, WDR45, WDR45B, WDR53, WDR55, WDR5B, WDR6, WDR7, WDR70, WDR75, WDR77, WDR81, WDR86, WDR89, WDR93, WDSUB1, WFDC1, WFDC10A, WFDC2, WFDC3, WFIKKN2, WHAMMP3, WIPF1, WIPF2, WIZ,
WNK1, WNK3, WNT10A, WNT3, WNT4, WNT5A, WNT9A, WRN, WSCD1, WTIP, WWC2, WWC2-AS2, XBP1, XIAP, XK, XKR8, XKR9, XKRX, XPC, XPO4, XPO5, XPR1, XRCC1, XRCC2, XRCC4,
XRCC5, XRCC6, XRN2, XTBD1, YAE1, YEATS4, YES1, YIF1B, YIPF1, YIPF2, YIPF3, YIPF4, YJU2B, YME1L1, YOD1, YPEL1, YPEL3, YY1AP1, ZBBX, ZBED3, ZBED5, ZBED6, ZBTB1, ZBTB2, ZBTB20,
ZBTB21, ZBTB37, ZBTB39, ZBTB40, ZBTB42, ZBTB45, ZBTB48, ZBTB49, ZBTB6, ZBTB7C, ZBTB8B, ZC2HC1A, ZC3H12A, ZC3H15, ZC3H18, ZC3H3, ZC3H6, ZC3H7A, ZC3HAV1L, ZC3HC1, ZCCHC12, ZCCHC17, ZCCHC4, ZCCHC7, ZCCHC8,
ZCRB1, ZDBF2, ZDHHC1, ZDHHC12, ZDHHC15, ZDHHC16, ZDHHC22, ZDHHC3, ZDHHC4, ZDHHC6, ZDHHC7, ZDHHC8BP, ZFAND1, ZFAND4, ZFAT, ZFC3H1, ZFP1, ZFP2, ZFP28, ZFP3, ZFP30, ZFP41, ZFP62, ZFP69, ZFPL1,
ZFR, ZFTA, ZFYVE1, ZFYVE27, ZFYVE9, ZGRF1, ZHX1-C8orf76, ZIM2, ZKSCAN2, ZKSCAN7, ZKSCAN8, ZMAT2, ZMAT5, ZMIZ2, ZMPSTE24, ZMYM4, ZMYM5, ZMYND12, ZMYND15, ZNF106, ZNF107, ZNF112, ZNF114, ZNF121, ZNF133,
ZNF138, ZNF141, ZNF142, ZNF146, ZNF155, ZNF16, ZNF160, ZNF165, ZNF169, ZNF18, ZNF189, ZNF195, ZNF197, ZNF20, ZNF202, ZNF214, ZNF215, ZNF219, ZNF22-AS1, ZNF221, ZNF222, ZNF223, ZNF224, ZNF23, ZNF230,
ZNF232, ZNF233, ZNF234, ZNF235, ZNF250, ZNF252P, ZNF252P-AS1, ZNF256, ZNF257, ZNF26, ZNF260, ZNF266, ZNF267, ZNF28, ZNF283, ZNF284, ZNF285, ZNF286A, ZNF286B, ZNF295-AS1, ZNF30, ZNF300, ZNF300P1, ZNF32, ZNF321P,
ZNF322, ZNF331, ZNF333, ZNF334, ZNF337, ZNF33B, ZNF343, ZNF350, ZNF354A, ZNF366, ZNF367, ZNF37A, ZNF382, ZNF396, ZNF398, ZNF41, ZNF414, ZNF418, ZNF420, ZNF425, ZNF43, ZNF433, ZNF436, ZNF438, ZNF440,
ZNF444, ZNF445, ZNF446, ZNF45, ZNF451, ZNF461, ZNF462, ZNF467, ZNF468, ZNF471, ZNF473CR, ZNF479, ZNF480, ZNF485, ZNF486, ZNF490, ZNF491, ZNF492, ZNF493, ZNF500, ZNF502, ZNF503, ZNF506, ZNF510, ZNF511,
ZNF512, ZNF517, ZNF524, ZNF527, ZNF528, ZNF529, ZNF543, ZNF546, ZNF547, ZNF548, ZNF549, ZNF557, ZNF559-ZNF177, ZNF561, ZNF563, ZNF569, ZNF571, ZNF573, ZNF579, ZNF582, ZNF584, ZNF585A, ZNF585B, ZNF589, ZNF592,
ZNF593, ZNF597, ZNF600, ZNF605, ZNF611, ZNF613, ZNF614, ZNF615, ZNF616, ZNF620, ZNF621, ZNF622, ZNF623, ZNF628, ZNF629, ZNF630, ZNF639, ZNF653, ZNF658, ZNF670, ZNF670-ZNF695, ZNF671, ZNF672, ZNF674, ZNF677,
ZNF678, ZNF684, ZNF69, ZNF691, ZNF695, ZNF696, ZNF70, ZNF701, ZNF702P, ZNF703, ZNF706, ZNF707, ZNF71, ZNF711, ZNF714, ZNF717, ZNF721, ZNF726, ZNF727, ZNF729, ZNF737, ZNF738, ZNF747, ZNF749, ZNF75A,
ZNF75D, ZNF761, ZNF763, ZNF765, ZNF768, ZNF77, ZNF774, ZNF778, ZNF780B, ZNF781, ZNF784, ZNF785, ZNF786, ZNF788P, ZNF789, ZNF79, ZNF791, ZNF793, ZNF799, ZNF8, ZNF800, ZNF808, ZNF81, ZNF816, ZNF816-ZNF321P,
ZNF823, ZNF829, ZNF83, ZNF830, ZNF833P, ZNF835, ZNF841, ZNF845, ZNF846, ZNF85, ZNF853, ZNF862, ZNF875, ZNF876P, ZNF878, ZNF879, ZNF883, ZNF93, ZNF99, ZNG1A, ZNG1B, ZNG1C, ZNG1E, ZNHIT1, ZNHIT6,
ZP3, ZPBP, ZRANB2, ZSCAN1, ZSCAN16, ZSCAN2, ZSCAN20, ZSCAN21, ZSCAN25, ZSCAN29, ZSWIM2, ZSWIM6, ZSWIM7, ZWINT, ZXDA, ZXDB, ZYG11A, ZZZ3

Gene set: H3K4me3_Brain Mid Frontal Lobe
